TTLL2 (Homo sapiens): relations recorded in curated interaction databases

TTLL2 interacts with HERC3 (IntAct/BioGRID) [PMID 28514442, 33961781]; LARP7 (BioGRID) [PMID 29845934].